Gene list: IPILIMUMAB
Species: Homo sapiens
Database: Harmonizome dataset DGIdb Drug Targets 2026
Link: https://dgidb.org/results?searchType=drug&searchTerms=IPILIMUMAB
Set type: drug
Association: protein-drug associations by data aggregation and curation
Measurement: association by data aggregation

Genes (21):
MSH6, MLH1, SEMA5A, EDIL3, CTLA4, IL7, PBRM1, MDM2, CD274, HLA-A, SLCO1B1, ATM, GABRP, KRAS, ALK, NRAS, BRAF, PTEN, SMAD3, TP53, EGFR
